# GOBP_MESODERM_MORPHOGENESIS

Organism: Homo sapiens
Source: MSigDB 2026.2.Hs, GO biological process

mesoderm morphogenesis

Members (41):
- AHDC1 (AT-hook DNA binding motif containing 1)
- APELA (apelin receptor early endogenous ligand)
- BMP4 (bone morphogenetic protein 4)
- BMPR2 (bone morphogenetic protein receptor type 2)
- CRB2 (crumbs cell polarity complex component 2)
- DKK1 (dickkopf Wnt signaling pathway inhibitor 1)
- EOMES (eomesodermin)
- EYA2 (EYA transcriptional coactivator and phosphatase 2)
- FGFR2 (fibroblast growth factor receptor 2)
- FOXC1 (forkhead box C1)
- GJA1 (gap junction protein alpha 1)
- HMGA2 (high mobility group AT-hook 2)
- HOXA11 (homeobox A11)
- ITGA2 (integrin subunit alpha 2)
- ITGA3 (integrin subunit alpha 3)
- ITGA8 (integrin subunit alpha 8)
- ITGB1 (integrin subunit beta 1)
- ITGB3 (integrin subunit beta 3)
- ITGB4 (integrin subunit beta 4)
- KDM6B (lysine demethylase 6B)
- KLF4 (KLF transcription factor 4)
- MESP1 (mesoderm posterior bHLH transcription factor 1)
- MESP2 (mesoderm posterior bHLH transcription factor 2)
- MIR1-1 (microRNA 1-1)
- MIR145 (microRNA 145)
- MIR150 (microRNA 150)
- MIR200C (microRNA 200c)
- MSGN1 (mesogenin 1)
- PAX2 (paired box 2)
- SCX (scleraxis bHLH transcription factor)
- SIX2 (SIX homeobox 2)
- SMAD2 (SMAD family member 2)
- SNAI1 (snail family transcriptional repressor 1)
- TAF10 (TATA-box binding protein associated factor 10)
- TBX19 (T-box transcription factor 19)
- TBX20 (T-box transcription factor 20)
- TBX3 (T-box transcription factor 3)
- TBXT (T-box transcription factor T)
- TRIM15 (tripartite motif containing 15)
- WLS (Wnt ligand secretion mediator)
- WNT3A (Wnt family member 3A)

Exact source: GO:0048332
